homocysteine metabolic process (GO:0050667)
Homo sapiens, miEAA, GO Annotations indirect mature

microRNAs (215):
hsa-miR-4324, hsa-miR-526b-3p, hsa-miR-149-3p, hsa-miR-106b-3p, hsa-miR-106a-5p, hsa-miR-1972, hsa-miR-4723-5p, hsa-miR-10a-5p, hsa-miR-150-5p, hsa-miR-1271-3p, hsa-miR-6838-5p, hsa-miR-195-3p, hsa-miR-4755-3p, hsa-miR-4318, hsa-miR-6870-5p, hsa-miR-4796-3p, hsa-miR-5698, hsa-miR-3678-3p, hsa-miR-548c-3p, hsa-miR-1255b-5p, hsa-miR-5001-3p, hsa-miR-7854-3p, hsa-miR-550a-5p, hsa-miR-92a-3p, hsa-let-7b-5p,
hsa-miR-4727-5p, hsa-miR-8060, hsa-miR-200b-5p, hsa-miR-149-5p, hsa-miR-216b-5p, hsa-miR-484, hsa-miR-6864-3p, hsa-miR-146b-3p, hsa-miR-20a-5p, hsa-miR-3972, hsa-miR-6880-5p, hsa-miR-5186, hsa-miR-3173-5p, hsa-miR-4722-5p, hsa-miR-1200, hsa-miR-6785-5p, hsa-miR-496, hsa-miR-5010-5p, hsa-miR-142-3p, hsa-miR-4667-5p, hsa-miR-155-5p, hsa-miR-573, hsa-miR-324-3p, hsa-miR-16-5p, hsa-miR-764,
hsa-miR-4267, hsa-miR-508-5p, hsa-miR-6738-3p, hsa-miR-550b-2-5p, hsa-miR-7847-3p, hsa-miR-4635, hsa-miR-106b-5p, hsa-miR-7154-5p, hsa-miR-4537, hsa-miR-4709-3p, hsa-miR-7154-3p, hsa-miR-6852-5p, hsa-miR-30e-5p, hsa-miR-6499-3p, hsa-miR-1255a, hsa-miR-1343-3p, hsa-miR-6883-5p, hsa-miR-766-3p, hsa-miR-129-5p, hsa-miR-3934-5p, hsa-miR-5699-3p, hsa-miR-3121-3p, hsa-miR-550a-3-5p, hsa-miR-5093, hsa-miR-7976,
hsa-miR-4421, hsa-miR-6086, hsa-miR-6783-3p, hsa-miR-548ao-5p, hsa-miR-6814-5p, hsa-miR-4476, hsa-miR-6867-3p, hsa-miR-99a-5p, hsa-miR-4700-5p, hsa-miR-548k, hsa-miR-218-5p, hsa-miR-302a-5p, hsa-miR-6763-5p, hsa-miR-125a-3p, hsa-miR-6749-3p, hsa-miR-3609, hsa-miR-7977, hsa-miR-6840-3p, hsa-miR-483-3p, hsa-miR-101-3p, hsa-miR-483-5p, hsa-miR-30b-5p, hsa-miR-766-5p, hsa-miR-324-5p, hsa-miR-6512-3p,
hsa-miR-423-3p, hsa-miR-1303, hsa-miR-92a-2-5p, hsa-miR-6825-5p, hsa-miR-615-3p, hsa-miR-630, hsa-miR-182-3p, hsa-miR-4472, hsa-miR-4453, hsa-miR-6799-3p, hsa-miR-4778-5p, hsa-miR-548ax, hsa-miR-20b-5p, hsa-miR-4525, hsa-miR-5585-5p, hsa-miR-6894-5p, hsa-miR-6742-3p, hsa-miR-548l, hsa-miR-30d-5p, hsa-miR-3145-5p, hsa-miR-93-5p, hsa-miR-3064-3p, hsa-miR-200a-5p, hsa-miR-4728-5p, hsa-miR-765,
hsa-miR-625-5p, hsa-miR-144-3p, hsa-miR-1343-5p, hsa-miR-30c-5p, hsa-miR-629-3p, hsa-miR-9-5p, hsa-miR-3127-3p, hsa-miR-6514-3p, hsa-miR-6736-3p, hsa-miR-6876-5p, hsa-miR-4665-5p, hsa-miR-214-5p, hsa-miR-6134, hsa-miR-8055, hsa-miR-377-5p, hsa-miR-4713-5p, hsa-miR-4255, hsa-miR-30a-5p, hsa-miR-19b-3p, hsa-miR-652-3p, hsa-miR-6720-5p, hsa-miR-16-1-3p, hsa-miR-15a-5p, hsa-miR-580-5p, hsa-miR-6516-5p,
hsa-miR-665, hsa-miR-522-3p, hsa-miR-3175, hsa-miR-18a-3p, hsa-miR-193b-3p, hsa-miR-323b-3p, hsa-miR-939-3p, hsa-miR-7114-5p, hsa-miR-195-5p, hsa-miR-383-3p, hsa-miR-6832-3p, hsa-miR-424-5p, hsa-miR-16-2-3p, hsa-miR-3616-5p, hsa-miR-6849-3p, hsa-miR-3689d, hsa-miR-130b-5p, hsa-miR-224-3p, hsa-miR-3672, hsa-miR-4715-3p, hsa-miR-148b-3p, hsa-miR-1202, hsa-miR-8063, hsa-miR-4480, hsa-miR-6811-3p,
hsa-miR-8054, hsa-miR-6851-5p, hsa-miR-3978, hsa-miR-7111-5p, hsa-miR-4538, hsa-miR-186-3p, hsa-miR-5006-5p, hsa-miR-4447, hsa-miR-99b-5p, hsa-miR-544b, hsa-miR-3150a-3p, hsa-miR-3926, hsa-miR-6732-3p, hsa-miR-4682, hsa-miR-6744-5p, hsa-miR-6783-5p, hsa-miR-548ah-5p, hsa-miR-1913, hsa-miR-4768-3p, hsa-miR-548av-5p, hsa-miR-7-5p, hsa-miR-939-5p, hsa-miR-519d-3p, hsa-miR-17-5p, hsa-miR-6756-3p,
hsa-miR-15b-5p, hsa-miR-7106-5p, hsa-miR-3190-5p, hsa-miR-103a-3p, hsa-miR-216a-5p, hsa-miR-4694-3p, hsa-miR-1227-3p, hsa-miR-4776-3p, hsa-miR-497-5p, hsa-miR-4753-3p, hsa-miR-8089, hsa-miR-455-3p, hsa-miR-22-3p, hsa-miR-1273h-3p, hsa-miR-548s
